trans-2-enoyl-CoA reductase (NADPH) activity
Schizosaccharomyces pombe, Gene Ontology annotations

Catalysis of the reaction: acyl-CoA + NADP+ = trans-2,3-dehydroacyl-CoA + NADPH + H+.

Identifier: GO:0019166
Parent terms: is a oxidoreductase activity, acting on the CH-CH group of donors, NAD or NADP as acceptor
Aspect: molecular function
Evidence codes: IEA electronic annotation

Genes annotated directly (1):
- tsc13 (enoyl reductase): enables, IEA
